Gene list: CPNE2
Species: Homo sapiens
Database: Harmonizome dataset Pathway Commons Protein-Protein Interactions
Description: copine II. Calcium-dependent membrane-binding proteins may regulate molecular events at the interface of the cell membrane and cytoplasm. This gene is one of several genes that encode a calcium-dependent protein containing two N-terminal type II C2 domains and an integrin A domain-like sequence in the C-terminus. Sequence analysis identified multiple alternatively spliced transcript variants but their full-length natures could not be determined. [provided by RefSeq, Jul 2008] (NCBI Entrez Gene Database, 221184)
Link: http://www.ncbi.nlm.nih.gov/gene/221184
Set type: interacting protein
Association: protein-protein associations from low-throughput or high-throughput protein-protein interaction data
Measurement: association by data aggregation

Genes (17):
PDCD6 RDX S100A16 CDKN1A BCOR TERF2IP IKBKG PPP5C ANXA7 UBC COPS5 SKIL BAG3 MYCBP ACTB UBE2O UBE2M
